Organism: Homo sapiens
Source: Enrichr library Cancer Cell Line Encyclopedia
Set type: genes highly expressed in a cancer cell line relative to other lines
Resource: https://portals.broadinstitute.org/ccle/home

Genes (247):
GGT5, TBXAS1, SIGLEC5, OSM, HPGDS, CD244, ZNF230, PRKCQ, HCST, ITGAX, HCK, PIK3R6, FAM124B, RASGRP4, CTSG, ADAMTS14, NOD1, GAB3, DPEP2, ATP8B4, GNA15, CYSLTR1, LILRA2, AK2, GRIK5,
TERB1, TIPE2, LOC100506585, LOC100506882, LILRB2, CD69, GCSAML, RPL31, IGSF10, PTPN7, CLEC2B, VSTM1, TBXA2R, ACAP1, SCML4, SLC45A3, NFE2, BPI, NOP53, ZNF175, C3orf80, RNASE2CP, GGTA1P, ARHGAP9, PLEK,
AIF1, IL17RA, LST1, P2RY13, AVP, CALN1, LGALS12, ANGPTL6, DENND3, SLC22A16, PLCH1, SCARF1, HBD, GIMAP6, MGC16275, TAL1, CSF3R, WT1-AS, MYO1G, CD300LF, CD300LB, CD33, TTYH1, CD300A, ADGRE2,
SCN4A, CSF1R, DYNLT5, DDN, GBGT1, SNHG29, LOC441666, ERVFRD-1, LOC284865, CYYR1, TNFSF13B, TRAF3IP3, CLEC4D, ADGRB1, LOC642924, GPR85, FLJ41484, ZNF835, MLC1, SLC39A3, ZNF718, ZBTB16, GAPT, LTC4S, KCNJ12,
PADI4, MCEMP1, ANKRD30A, LINC00323, BIN2, COLQ, APOBR, ITGAL, LOC219731, MYO1F, DOK2, FCAR, FAM117A, BEND4, ADGRG3, TNFSF14, ADGRG5, FCN1, KCNK17, CLC, RC3H1, CLEC5A, GPR84, TRPC2, CXCR2,
CD34, IQSEC3, RXFP1, IRF5, MPO, FAM30A, KCNC3, OR2L13, LOC100505875, LOC144571, TAGAP, P2RX1, RETN, CPA3, LOC386597, NME8, N4BP2L1, ICAM3, TNFRSF8, SMIM24, FBXW9, CFAP161, PLCB2, IRAK3, MATK,
AZU1, LSP1, ITGAM, CEBPA, WDR37, LOC100507106, GFI1, CTSW, RIN3, ZNF792, TTTY14, RNASE2, IL2RA, SLC2A5, LYL1, NTNG2, FGR, COL24A1, S100Z, TAS2R5, LAIR1, FUT7, IL3RA, CEBPE, HSH2D,
ZFP36L2, MEX3B, LILRA5, PLD4, TNFSF4, SNAI3, ARMH1, CD52, CD4, LOC100506070, ARHGAP22, PPM1F, NLRP3, MMRN1, STAR, PRKY, LOC100505976, SLAMF8, C11orf21, CD7, SIGLEC6, CD37, NYNRIN, MYO15B, RHEX,
EMID1, PRTN3, ABCA2, MKNK1, CD84, PARVG, CASS4, SPI1, TBC1D10C, MAN2B1, C1orf162, TFEC, USP9Y, CST7, TMEM272, NLRC3, PIM1, B3GNT8, CR1, TSPAN32, CPXM1, WDR86, PRAM1, TESPA1, SVOPL,
NCF4, IPCEF1, S1PR4, IL16, DENND1C, CISH, CIB3, TSPOAP1, GBP5, LOC339975, CAPN11, MNDA, SNX32, COQ8A, RAB37, ZBTB48, KLRG1, PSTPIP1, SLA, RGL4, INKA1, RGS18

Set: MOLM6 HAEMATOPOIETIC AND LYMPHOID TISSUE
